GO term: agmatine biosynthetic process
Species: Homo sapiens
Database: Gene Ontology annotations
Description: The chemical reactions and pathways resulting in the formation of agmatine ((4-aminobutyl)guanidine, NH2-CH2-CH2-CH2-CH2-NH-C(-NH2)(=NH)). Agmatine is the decarboxylation product of the amino acid arginine and is an intermediate in polyamine biosynthesis. It is synthesized in the brain, stored in synaptic vesicles, accumulated by uptake, released by membrane depolarization, and inactivated by agmatinase.
Identifier: GO:0097055
Synonyms: agmatine anabolism; agmatine biosynthesis; agmatine formation; agmatine synthesis
Parent terms: is a primary amino compound biosynthetic process
Aspect: biological process
Evidence codes: TAS traceable author statement

Genes annotated directly (2):
- AZIN2 (antizyme inhibitor 2): involved in, TAS
- AGMAT (agmatinase (putative)): involved in, TAS
